# PMC3781103-pone.0074993.s010.xlsx-b 231- RNA-seq DOWN-Unnamed 4

Organism: Homo sapiens
Source: Enrichr library Rummagene signatures
Set type: gene sets mined from supplementary tables of open-access papers
Resource: https://rummagene.com/

Labelled down (22):
- AGR2 (anterior gradient 2, protein disulphide isomerase family member)
- ALG6 (ALG6 alpha-1,3-glucosyltransferase)
- ARL4C (ARF like GTPase 4C)
- CCDC80 (coiled-coil domain containing 80)
- CD74 (CD74 molecule)
- DLG1 (discs large MAGUK scaffold protein 1)
- DUSP4 (dual specificity phosphatase 4)
- GPR137B (G protein-coupled receptor 137B)
- HID1 (HID1 domain containing)
- KIF16B (kinesin family member 16B)
- MYO1D (myosin ID)
- RAB27B (RAB27B, member RAS oncogene family)
- RGMB (repulsive guidance molecule BMP co-receptor b)
- SAT1 (spermidine/spermine N1-acetyltransferase 1)
- SCP2 (sterol carrier protein 2)
- SPDEF (SAM pointed domain containing ETS transcription factor)
- SPRY1 (sprouty RTK signaling antagonist 1)
- TBC1D8 (TBC1 domain family member 8)
- TCP11L2 (t-complex 11 like 2)
- TMC5 (transmembrane channel like 5)
- TMEM45B (transmembrane protein 45B)
- TSPAN1 (tetraspanin 1)

Study: PMC3781103
